primary hyperoxaluria type 1
Homo sapiens, Rat Genome Database disease ontology annotations

A primary hyperoxaluria characterized by failure to transaminate glyoxylate resulting in accumulation of calcium oxalate in various tissues that has material basis in homozygous or compound heterozygous mutation in the AGXT gene on chromosome 2q37.3.

Identifier: DOID:0111670
Synonyms: alanine-glyoxylate aminotransferase deficiency; glycolic aciduria; Hepatic AGT Deficiency; HP1; Oxalosis 1; oxalosis I
Parent terms: is a primary hyperoxaluria
Evidence codes: EXP inferred from experiment; IAGP association of genotype and phenotype; ISO sequence orthology; ISS sequence or structural similarity

Genes annotated directly (2):
- AGXT (alanine--glyoxylate aminotransferase): EXP from CTD; IAGP from ClinVar; IAGP from OMIM; 44 more
- GPT (glutamic--pyruvic transaminase): treatment, ISO PMID:27239044
